Organism: Homo sapiens
Source: miEAA, KEGG mature (part 2 of 2)

microRNAs, continued:
hsa-miR-6744-5p, hsa-miR-4666a-3p, hsa-miR-548z, hsa-miR-3126-5p, hsa-miR-31-5p, hsa-miR-504-5p, hsa-miR-3191-5p, hsa-miR-197-3p, hsa-miR-548au-5p, hsa-miR-8063, hsa-miR-520g-3p, hsa-miR-5587-5p, hsa-miR-4738-3p, hsa-miR-762, hsa-miR-6511a-5p, hsa-miR-4477a, hsa-miR-4741, hsa-miR-6846-3p, hsa-miR-922, hsa-miR-106a-3p, hsa-miR-4456, hsa-miR-365b-3p, hsa-miR-4801, hsa-miR-6753-5p, hsa-miR-6784-3p,
hsa-miR-6794-5p, hsa-miR-4685-3p, hsa-miR-6749-3p, hsa-miR-6086, hsa-miR-4324, hsa-miR-3692-5p, hsa-miR-890, hsa-miR-6808-3p, hsa-miR-10a-5p, hsa-miR-4679, hsa-miR-4441, hsa-miR-4662a-5p, hsa-miR-8054, hsa-miR-95-5p, hsa-miR-6722-3p, hsa-miR-1249-5p, hsa-miR-873-3p, hsa-miR-203a-3p, hsa-miR-3672, hsa-miR-3125, hsa-miR-216b-3p, hsa-miR-4328, hsa-miR-8077, hsa-miR-606, hsa-miR-609,
hsa-miR-4276, hsa-miR-6731-5p, hsa-miR-6866-3p, hsa-miR-3198, hsa-miR-6856-3p, hsa-miR-32-5p, hsa-miR-5700, hsa-miR-346, hsa-miR-661, hsa-miR-148b-5p, hsa-miR-4683, hsa-miR-1260a, hsa-miR-6773-3p, hsa-miR-188-5p, hsa-miR-619-3p, hsa-miR-3140-3p, hsa-miR-6076, hsa-miR-4675, hsa-miR-6811-3p, hsa-miR-759, hsa-miR-651-3p, hsa-miR-3921, hsa-miR-103a-2-5p, hsa-miR-6794-3p, hsa-miR-7107-3p,
hsa-miR-4768-5p, hsa-miR-1193, hsa-miR-211-3p, hsa-miR-302e, hsa-miR-2682-3p, hsa-miR-644a, hsa-miR-423-5p, hsa-miR-4327, hsa-let-7i-5p, hsa-miR-4722-5p, hsa-miR-7854-3p, hsa-miR-938, hsa-miR-5684, hsa-miR-939-3p, hsa-miR-6754-3p, hsa-miR-6789-3p, hsa-miR-409-3p, hsa-miR-3152-5p, hsa-miR-4783-5p, hsa-miR-138-2-3p, hsa-miR-4492, hsa-miR-99b-3p, hsa-miR-3151-5p, hsa-miR-6755-3p, hsa-miR-2277-3p,
hsa-miR-301b-5p, hsa-miR-3692-3p, hsa-miR-4670-5p, hsa-miR-488-5p, hsa-miR-6758-5p, hsa-miR-508-3p, hsa-miR-7107-5p, hsa-miR-7108-3p, hsa-miR-513b-5p, hsa-miR-7706, hsa-miR-4262, hsa-miR-548aj-5p, hsa-miR-4285, hsa-miR-6727-3p, hsa-miR-1277-3p, hsa-miR-4725-5p, hsa-miR-615-5p, hsa-miR-153-3p, hsa-miR-635, hsa-miR-5571-3p, hsa-miR-20b-5p, hsa-miR-1199-5p, hsa-miR-302a-3p, hsa-miR-548ag, hsa-miR-4314,
hsa-miR-548v, hsa-miR-612, hsa-miR-3663-5p, hsa-miR-4508, hsa-miR-636, hsa-miR-4478, hsa-miR-129-2-3p, hsa-miR-548b-3p, hsa-miR-548x-3p, hsa-miR-6883-5p, hsa-miR-139-5p, hsa-miR-6800-5p, hsa-miR-514a-3p, hsa-miR-3914, hsa-miR-433-3p, hsa-miR-1180-5p, hsa-miR-631, hsa-miR-4458, hsa-miR-450b-5p, hsa-miR-6870-3p, hsa-miR-326, hsa-miR-539-5p, hsa-miR-5691, hsa-miR-3621, hsa-miR-6878-5p,
hsa-miR-6891-3p, hsa-miR-518f-3p, hsa-miR-3178, hsa-miR-524-5p, hsa-miR-4693-5p, hsa-miR-6823-5p, hsa-miR-6893-5p, hsa-miR-219a-2-3p, hsa-miR-627-3p, hsa-miR-3612, hsa-miR-518a-5p, hsa-miR-6764-5p, hsa-miR-5195-5p, hsa-miR-5195-3p, hsa-miR-6511b-5p, hsa-miR-589-3p, hsa-miR-1-5p, hsa-miR-6799-5p, hsa-miR-31-3p, hsa-miR-4681, hsa-miR-6793-3p, hsa-miR-1343-3p, hsa-miR-6811-5p, hsa-miR-4446-5p, hsa-miR-6747-5p,
hsa-miR-379-3p, hsa-miR-3123, hsa-miR-3200-3p, hsa-miR-6881-3p, hsa-miR-1229-5p, hsa-miR-26a-5p, hsa-miR-6766-5p, hsa-miR-548c-5p, hsa-miR-6124, hsa-miR-3166, hsa-miR-7848-3p, hsa-miR-6742-3p, hsa-miR-4271, hsa-miR-92a-2-5p, hsa-miR-20a-3p, hsa-miR-4756-5p, hsa-miR-3191-3p, hsa-miR-607, hsa-miR-363-3p, hsa-miR-5572, hsa-miR-513a-5p, hsa-miR-6829-3p, hsa-miR-2114-5p, hsa-miR-425-5p, hsa-miR-4999-5p,
hsa-miR-29a-5p, hsa-miR-6752-3p, hsa-miR-214-5p, hsa-miR-4772-5p, hsa-miR-2467-5p, hsa-miR-3136-3p, hsa-miR-211-5p, hsa-miR-6805-3p, hsa-miR-1271-5p, hsa-miR-6769a-5p, hsa-miR-3135a, hsa-miR-412-3p, hsa-miR-6504-3p, hsa-miR-5588-3p, hsa-miR-8057, hsa-miR-3156-3p, hsa-miR-3616-3p, hsa-miR-380-3p, hsa-miR-181b-5p, hsa-miR-4273, hsa-miR-3924, hsa-miR-548at-3p, hsa-miR-4723-5p, hsa-miR-4743-3p, hsa-miR-6777-5p,
hsa-miR-1262, hsa-miR-4651, hsa-miR-542-3p, hsa-miR-190b-5p, hsa-miR-758-5p, hsa-miR-503-5p, hsa-miR-219a-5p, hsa-miR-4762-3p, hsa-miR-342-3p, hsa-miR-548w, hsa-miR-338-3p, hsa-miR-7856-5p, hsa-miR-4464, hsa-miR-4676-5p, hsa-miR-1470, hsa-miR-3617-5p, hsa-miR-2277-5p, hsa-miR-6508-3p, hsa-miR-4781-3p, hsa-miR-4522, hsa-miR-3920, hsa-miR-6885-3p, hsa-miR-1908-5p, hsa-miR-4258, hsa-miR-7157-5p,
hsa-miR-199b-3p, hsa-miR-331-5p, hsa-miR-497-5p, hsa-miR-7154-3p, hsa-miR-664b-5p, hsa-miR-374b-5p, hsa-miR-376c-5p, hsa-miR-518d-5p, hsa-miR-3150b-3p, hsa-miR-6890-3p, hsa-miR-487b-3p, hsa-miR-5088-5p, hsa-miR-6742-5p, hsa-miR-4711-5p, hsa-miR-520e-3p, hsa-miR-3944-5p, hsa-miR-6768-3p, hsa-miR-552-5p, hsa-miR-4519, hsa-let-7c-5p, hsa-miR-4308, hsa-miR-6779-3p, hsa-miR-138-1-3p, hsa-miR-8485, hsa-miR-181c-3p,
hsa-miR-579-3p, hsa-miR-6819-3p, hsa-miR-4800-5p, hsa-miR-494-3p, hsa-miR-378i, hsa-miR-3129-5p, hsa-miR-585-5p, hsa-miR-4476, hsa-miR-7975, hsa-miR-6849-5p, hsa-miR-135b-5p, hsa-miR-562, hsa-miR-6873-3p, hsa-miR-3164, hsa-miR-4488, hsa-miR-548g-5p, hsa-miR-510-3p, hsa-miR-1285-3p, hsa-miR-4775, hsa-miR-363-5p, hsa-miR-4768-3p, hsa-miR-3679-3p, hsa-miR-6770-5p, hsa-miR-892a, hsa-miR-3680-3p,
hsa-miR-6741-5p, hsa-miR-7111-3p, hsa-miR-574-3p, hsa-miR-4499, hsa-miR-1304-3p, hsa-miR-4802-3p, hsa-miR-374b-3p, hsa-miR-3927-5p, hsa-miR-514a-5p, hsa-miR-4791, hsa-miR-4682, hsa-miR-4728-5p, hsa-miR-6508-5p, hsa-miR-1225-3p, hsa-miR-296-5p, hsa-miR-27a-5p, hsa-miR-505-5p, hsa-miR-4473, hsa-miR-4524a-5p, hsa-miR-578, hsa-miR-6721-5p, hsa-miR-452-3p, hsa-miR-6746-5p, hsa-miR-4659b-3p, hsa-miR-1243,
hsa-miR-3190-3p, hsa-miR-3132, hsa-miR-219b-3p, hsa-miR-5003-5p, hsa-miR-6761-5p, hsa-miR-6781-5p, hsa-miR-6807-5p, hsa-miR-1972, hsa-miR-4723-3p, hsa-miR-7853-5p, hsa-miR-548ao-5p, hsa-miR-423-3p, hsa-miR-3127-5p, hsa-miR-6813-5p, hsa-miR-6841-3p, hsa-miR-4485-3p, hsa-miR-4500, hsa-miR-583, hsa-miR-4701-3p, hsa-miR-329-5p, hsa-miR-1303, hsa-miR-6511a-3p, hsa-miR-6832-5p, hsa-miR-6718-5p, hsa-miR-548h-5p,
hsa-miR-654-5p, hsa-miR-1305, hsa-miR-6072, hsa-miR-6837-3p, hsa-miR-6845-5p, hsa-miR-6510-3p, hsa-miR-5585-3p, hsa-miR-205-3p, hsa-miR-4295, hsa-miR-146b-5p, hsa-miR-33a-5p, hsa-miR-8075, hsa-miR-4786-3p, hsa-miR-6509-5p, hsa-miR-6815-3p, hsa-miR-591, hsa-miR-519b-5p, hsa-miR-2467-3p, hsa-miR-4483, hsa-miR-4779, hsa-miR-208a-5p, hsa-miR-3161, hsa-miR-548am-3p, hsa-miR-3927-3p, hsa-miR-7156-5p,
hsa-miR-1468-3p, hsa-miR-6871-3p, hsa-miR-99b-5p, hsa-miR-1231, hsa-miR-4803, hsa-miR-22-5p, hsa-miR-4646-5p, hsa-miR-4668-5p, hsa-miR-6502-5p, hsa-miR-708-5p, hsa-miR-1233-3p, hsa-miR-4256, hsa-miR-4253, hsa-miR-125b-2-3p, hsa-miR-328-3p, hsa-miR-1296-5p, hsa-miR-4772-3p, hsa-miR-668-3p, hsa-miR-19a-5p, hsa-miR-6833-5p, hsa-miR-5701, hsa-miR-6127, hsa-miR-196b-5p, hsa-miR-6762-3p, hsa-miR-3529-3p,
hsa-miR-548d-5p, hsa-miR-520f-3p, hsa-miR-675-5p, hsa-miR-7152-3p, hsa-miR-4731-5p, hsa-miR-7110-5p, hsa-miR-3147, hsa-miR-4436a, hsa-miR-4652-3p, hsa-miR-4524b-3p, hsa-miR-125a-5p, hsa-miR-499b-3p, hsa-miR-643, hsa-miR-383-3p, hsa-miR-4633-3p, hsa-miR-4671-3p, hsa-miR-3142, hsa-miR-181d-3p, hsa-miR-5087, hsa-miR-4641, hsa-miR-4325, hsa-miR-3180-3p, hsa-miR-4526, hsa-miR-146a-5p, hsa-miR-588,
hsa-miR-3937, hsa-miR-877-3p, hsa-miR-3929, hsa-miR-450a-1-3p, hsa-miR-130a-3p, hsa-miR-4749-5p, hsa-miR-6834-5p, hsa-miR-6812-5p, hsa-miR-585-3p, hsa-miR-136-5p, hsa-miR-1208, hsa-miR-6785-5p, hsa-miR-4721, hsa-miR-4287, hsa-miR-4259, hsa-miR-4665-5p, hsa-miR-7150, hsa-miR-3913-3p, hsa-miR-6132, hsa-miR-4690-3p, hsa-miR-630, hsa-miR-6865-3p, hsa-miR-6781-3p, hsa-miR-485-3p, hsa-miR-3936,
hsa-miR-6720-3p, hsa-miR-7-5p, hsa-miR-142-3p, hsa-miR-6797-5p, hsa-miR-1265, hsa-miR-6068, hsa-miR-920, hsa-miR-4300, hsa-miR-5695, hsa-miR-7114-5p, hsa-miR-4680-5p, hsa-miR-624-5p, hsa-miR-4319, hsa-miR-3923, hsa-miR-4763-3p, hsa-miR-6845-3p, hsa-miR-875-3p, hsa-miR-3678-5p, hsa-miR-5591-5p, hsa-miR-595, hsa-miR-7112-5p, hsa-miR-92b-5p, hsa-miR-6842-5p, hsa-miR-548ar-3p, hsa-miR-6858-5p,
hsa-miR-941, hsa-miR-6848-3p, hsa-miR-3184-5p, hsa-miR-335-5p, hsa-miR-6510-5p, hsa-miR-4471, hsa-miR-4433a-5p, hsa-miR-6876-5p, hsa-miR-6753-3p, hsa-miR-5582-5p, hsa-miR-367-5p, hsa-miR-371b-5p, hsa-miR-561-5p, hsa-miR-3622b-3p, hsa-miR-4795-3p, hsa-miR-3064-3p, hsa-miR-3614-3p, hsa-miR-6886-5p, hsa-miR-6757-3p, hsa-miR-770-5p, hsa-miR-937-5p, hsa-miR-4742-3p, hsa-miR-150-3p, hsa-miR-376b-3p, hsa-miR-199a-3p,
hsa-miR-6766-3p, hsa-miR-5583-3p, hsa-miR-299-3p, hsa-miR-6796-3p, hsa-miR-3169, hsa-miR-3128, hsa-miR-518b, hsa-miR-377-5p, hsa-miR-4713-3p, hsa-miR-181b-3p, hsa-miR-645, hsa-miR-451a, hsa-miR-378b, hsa-miR-935, hsa-miR-5189-3p, hsa-miR-6815-5p, hsa-miR-6769b-3p, hsa-miR-3919, hsa-miR-182-5p, hsa-miR-1246, hsa-miR-135b-3p, hsa-miR-105-5p, hsa-miR-3065-3p, hsa-miR-5187-5p, hsa-miR-4474-3p,
hsa-miR-603, hsa-miR-6848-5p, hsa-miR-3654, hsa-miR-7976, hsa-miR-5089-3p, hsa-miR-3190-5p, hsa-miR-509-5p, hsa-miR-4662b, hsa-miR-548y, hsa-miR-5003-3p, hsa-miR-134-5p, hsa-miR-1306-3p, hsa-miR-3197, hsa-miR-223-3p, hsa-miR-3619-5p, hsa-miR-10b-3p, hsa-miR-377-3p, hsa-miR-125b-1-3p, hsa-miR-6838-5p, hsa-miR-96-5p, hsa-miR-4485-5p, hsa-miR-23a-3p, hsa-miR-6803-3p, hsa-miR-3975, hsa-miR-4778-3p,
hsa-miR-584-3p, hsa-miR-8062, hsa-miR-455-5p, hsa-miR-3622b-5p, hsa-miR-4732-5p, hsa-miR-512-3p, hsa-miR-610, hsa-miR-199a-5p, hsa-miR-6826-5p, hsa-miR-1207-3p, hsa-miR-2054, hsa-miR-4704-3p, hsa-miR-6841-5p, hsa-miR-4436b-5p, hsa-miR-8067, hsa-miR-1206, hsa-miR-302c-5p, hsa-miR-4487, hsa-miR-3938, hsa-miR-625-3p, hsa-miR-10a-3p, hsa-miR-483-3p, hsa-miR-513b-3p, hsa-miR-362-3p, hsa-miR-548bb-3p,
hsa-miR-3158-3p, hsa-miR-4447, hsa-miR-664a-5p, hsa-miR-548ay-3p, hsa-miR-324-3p, hsa-miR-548az-5p, hsa-miR-1322, hsa-miR-522-3p, hsa-miR-7978, hsa-miR-3133, hsa-miR-99a-5p, hsa-miR-4454, hsa-miR-196a-3p, hsa-miR-885-5p, hsa-miR-5682, hsa-miR-6846-5p, hsa-miR-4659a-3p, hsa-miR-4709-3p, hsa-miR-183-5p, hsa-miR-6894-5p, hsa-miR-887-5p, hsa-miR-6077, hsa-miR-548ae-3p, hsa-miR-519c-3p, hsa-miR-6728-5p,
hsa-miR-1283, hsa-miR-889-5p, hsa-miR-3620-3p, hsa-miR-2110, hsa-miR-5089-5p, hsa-miR-331-3p, hsa-miR-3977, hsa-miR-3689d, hsa-miR-29b-1-5p, hsa-miR-210-5p, hsa-miR-519d-5p, hsa-miR-302d-3p, hsa-miR-3682-3p, hsa-miR-6511b-3p, hsa-miR-548ah-3p, hsa-miR-1228-5p, hsa-miR-567, hsa-miR-4691-3p, hsa-let-7e-5p, hsa-miR-4275, hsa-let-7d-5p, hsa-miR-874-3p, hsa-miR-7154-5p, hsa-miR-8080, hsa-miR-6887-5p,
hsa-miR-1289, hsa-miR-4311, hsa-miR-550a-3p, hsa-miR-5586-3p, hsa-miR-3679-5p, hsa-miR-28-3p, hsa-miR-3192-3p, hsa-miR-5196-5p, hsa-miR-6868-3p, hsa-miR-5587-3p, hsa-miR-670-5p, hsa-miR-6822-5p, hsa-miR-2276-5p, hsa-let-7f-5p, hsa-miR-1301-5p, hsa-miR-6854-3p, hsa-miR-6792-3p, hsa-miR-4724-3p, hsa-miR-432-3p, hsa-miR-4534, hsa-miR-3667-3p, hsa-miR-4498, hsa-miR-1324, hsa-miR-3116, hsa-miR-3614-5p,
hsa-miR-6777-3p, hsa-miR-1233-5p, hsa-miR-21-5p, hsa-miR-203b-5p, hsa-miR-664b-3p, hsa-miR-1273h-3p, hsa-miR-3689a-3p, hsa-miR-507, hsa-miR-3160-5p, hsa-miR-7158-3p, hsa-miR-6788-3p, hsa-miR-6801-3p, hsa-miR-676-5p, hsa-miR-93-3p, hsa-miR-4789-3p, hsa-miR-6853-5p, hsa-miR-1250-3p, hsa-miR-6762-5p, hsa-miR-527, hsa-miR-8066, hsa-miR-6795-3p, hsa-miR-487a-3p, hsa-miR-1255a, hsa-miR-6758-3p, hsa-miR-301b-3p,
hsa-miR-592, hsa-miR-500a-3p, hsa-miR-4457, hsa-miR-744-5p, hsa-miR-4753-5p, hsa-miR-3617-3p, hsa-miR-499b-5p, hsa-miR-6760-3p, hsa-miR-3659, hsa-miR-216a-5p, hsa-miR-7844-5p, hsa-miR-6727-5p, hsa-miR-361-5p, hsa-miR-548f-3p, hsa-miR-17-3p, hsa-miR-422a, hsa-miR-2052, hsa-miR-4773, hsa-miR-345-5p, hsa-miR-30a-5p, hsa-miR-191-3p, hsa-miR-432-5p, hsa-miR-371a-3p, hsa-miR-4764-5p, hsa-miR-6743-5p,
hsa-miR-6073, hsa-miR-3943, hsa-miR-5692b, hsa-miR-378f, hsa-miR-16-2-3p, hsa-miR-6503-3p, hsa-miR-6088, hsa-miR-6856-5p, hsa-miR-300, hsa-miR-4689, hsa-miR-449b-3p, hsa-miR-1261, hsa-miR-143-5p, hsa-miR-548ax, hsa-miR-4796-3p, hsa-miR-633, hsa-miR-216a-3p, hsa-miR-6796-5p, hsa-miR-1227-5p, hsa-miR-548c-3p, hsa-miR-6859-3p, hsa-miR-1245b-5p, hsa-miR-8089, hsa-miR-483-5p, hsa-miR-6786-5p,
hsa-miR-4662a-3p, hsa-miR-559, hsa-miR-3677-5p, hsa-miR-3916, hsa-miR-4428, hsa-miR-5690, hsa-miR-370-3p, hsa-miR-7113-5p, hsa-miR-586, hsa-miR-653-5p, hsa-miR-202-3p, hsa-miR-6788-5p, hsa-miR-885-3p, hsa-miR-4728-3p, hsa-miR-5702, hsa-miR-1306-5p, hsa-miR-6808-5p, hsa-miR-3671, hsa-miR-640, hsa-miR-6083, hsa-miR-194-3p, hsa-miR-2115-5p, hsa-miR-597-5p, hsa-miR-10b-5p, hsa-miR-374a-5p,
hsa-miR-6836-3p, hsa-miR-521, hsa-miR-4804-3p, hsa-miR-7110-3p, hsa-miR-1276, hsa-miR-7847-3p, hsa-miR-1914-5p, hsa-miR-4774-3p, hsa-miR-3120-5p, hsa-miR-6836-5p, hsa-miR-221-5p, hsa-miR-1914-3p, hsa-miR-1275, hsa-miR-1224-5p, hsa-miR-765, hsa-miR-342-5p, hsa-miR-6754-5p, hsa-miR-548i, hsa-miR-3649, hsa-miR-660-3p, hsa-miR-515-3p, hsa-miR-6786-3p, hsa-miR-197-5p, hsa-miR-761, hsa-miR-518e-5p,
hsa-miR-7843-3p, hsa-miR-629-3p, hsa-miR-296-3p, hsa-miR-3148, hsa-miR-3910, hsa-miR-6779-5p, hsa-miR-4291, hsa-miR-1272, hsa-miR-7977, hsa-miR-648, hsa-miR-4674, hsa-miR-1178-3p, hsa-miR-4707-5p, hsa-miR-4758-5p, hsa-miR-539-3p, hsa-miR-3922-5p, hsa-miR-6797-3p, hsa-miR-6716-5p, hsa-miR-154-3p, hsa-miR-7161-3p, hsa-miR-3691-5p, hsa-miR-4437, hsa-miR-98-5p, hsa-miR-4504, hsa-miR-4749-3p,
hsa-miR-581, hsa-miR-7703, hsa-miR-130b-3p, hsa-miR-4714-3p, hsa-miR-3911, hsa-miR-520f-5p, hsa-miR-3681-3p, hsa-miR-301a-5p, hsa-miR-499a-3p, hsa-miR-4666b, hsa-miR-4717-5p, hsa-miR-940, hsa-miR-3941, hsa-miR-570-5p, hsa-miR-4753-3p, hsa-miR-1237-3p, hsa-miR-4711-3p, hsa-miR-548x-5p, hsa-miR-30d-3p, hsa-miR-6502-3p, hsa-miR-548a-3p, hsa-miR-516b-5p, hsa-miR-1539, hsa-miR-4789-5p, hsa-miR-3175,
hsa-miR-212-5p, hsa-miR-4632-3p, hsa-miR-4769-5p, hsa-miR-5580-3p, hsa-miR-6894-3p, hsa-miR-4514, hsa-miR-5006-3p, hsa-miR-30a-3p, hsa-miR-6771-5p, hsa-miR-4712-5p, hsa-miR-5696, hsa-miR-3187-3p, hsa-miR-4509, hsa-miR-5683, hsa-miR-892c-5p, hsa-miR-7155-3p, hsa-miR-6514-3p, hsa-miR-3137, hsa-miR-548j-5p, hsa-miR-8085, hsa-miR-7162-5p, hsa-miR-6722-5p, hsa-miR-876-3p, hsa-miR-378c, hsa-miR-1286,
hsa-miR-198, hsa-miR-4667-5p, hsa-miR-1279, hsa-miR-5699-5p, hsa-miR-6865-5p, hsa-miR-6789-5p, hsa-miR-218-1-3p, hsa-miR-145-3p, hsa-miR-339-5p, hsa-miR-548ad-5p, hsa-miR-6750-3p, hsa-miR-6768-5p, hsa-miR-4713-5p, hsa-miR-3691-3p, hsa-miR-4439, hsa-miR-4284, hsa-miR-4656, hsa-miR-190a-3p, hsa-miR-548ay-5p, hsa-miR-711, hsa-miR-6883-3p, hsa-miR-5093, hsa-miR-3622a-3p, hsa-miR-107, hsa-miR-9-3p,
hsa-miR-4794, hsa-miR-4797-5p, hsa-miR-320b, hsa-miR-2355-5p, hsa-miR-187-3p, hsa-miR-616-5p, hsa-miR-7151-5p, hsa-miR-365a-3p, hsa-miR-139-3p, hsa-miR-7106-5p, hsa-miR-204-5p, hsa-miR-6872-3p, hsa-miR-20a-5p, hsa-miR-4423-3p, hsa-miR-92b-3p, hsa-miR-605-3p, hsa-miR-32-3p, hsa-miR-766-5p, hsa-miR-376b-5p, hsa-miR-1304-5p, hsa-miR-4790-3p, hsa-miR-1915-5p, hsa-miR-135a-5p, hsa-miR-4750-3p, hsa-miR-302d-5p,
hsa-miR-6840-5p, hsa-miR-3666, hsa-miR-223-5p, hsa-miR-4692, hsa-miR-1238-5p, hsa-miR-6868-5p, hsa-miR-3127-3p, hsa-miR-6818-5p, hsa-miR-128-3p, hsa-miR-324-5p, hsa-miR-4732-3p, hsa-miR-3196, hsa-miR-106a-5p, hsa-miR-152-5p, hsa-miR-526b-3p, hsa-miR-675-3p, hsa-miR-491-3p, hsa-miR-3934-3p, hsa-miR-2114-3p, hsa-miR-203b-3p, hsa-miR-500b-3p, hsa-miR-4264, hsa-miR-6879-3p, hsa-miR-3158-5p, hsa-miR-410-3p,
hsa-miR-6734-5p, hsa-miR-1913, hsa-miR-6880-5p, hsa-miR-2113, hsa-miR-4699-3p, hsa-miR-6730-3p, hsa-miR-6825-5p, hsa-miR-659-5p, hsa-miR-5692c, hsa-miR-4518, hsa-miR-6736-3p, hsa-miR-520d-5p, hsa-miR-6081, hsa-miR-548an, hsa-miR-570-3p, hsa-miR-6816-3p, hsa-miR-4530, hsa-miR-4748, hsa-miR-8069, hsa-miR-4697-3p, hsa-miR-499a-5p, hsa-miR-6126, hsa-miR-122b-3p, hsa-miR-576-5p, hsa-miR-3529-5p,
hsa-miR-27b-3p, hsa-miR-509-3p, hsa-miR-8072, hsa-miR-541-5p, hsa-miR-548ap-5p, hsa-miR-558, hsa-miR-4531, hsa-miR-3934-5p, hsa-miR-769-3p, hsa-miR-6814-5p, hsa-miR-6748-5p, hsa-miR-6769a-3p, hsa-miR-26a-1-3p, hsa-miR-193b-3p, hsa-miR-548ae-5p, hsa-miR-6778-5p, hsa-miR-3189-5p, hsa-miR-892b, hsa-miR-6892-3p, hsa-miR-6756-5p, hsa-miR-4288, hsa-miR-372-5p, hsa-miR-4743-5p, hsa-miR-5002-5p, hsa-miR-140-3p,
hsa-miR-4733-3p, hsa-miR-548aj-3p, hsa-miR-4761-5p, hsa-miR-378e, hsa-miR-4528, hsa-miR-2053, hsa-miR-215-3p, hsa-miR-3159, hsa-miR-520d-3p, hsa-miR-3160-3p, hsa-miR-1245b-3p, hsa-miR-190a-5p, hsa-miR-4484, hsa-miR-320a-3p, hsa-miR-6500-5p, hsa-miR-6728-3p, hsa-miR-3135b, hsa-miR-6763-5p, hsa-miR-3620-5p, hsa-miR-4793-3p, hsa-miR-766-3p, hsa-miR-3915, hsa-miR-802, hsa-miR-200a-3p, hsa-miR-4755-3p,
hsa-miR-658, hsa-miR-5787, hsa-miR-3678-3p, hsa-miR-760, hsa-miR-3605-5p, hsa-miR-5582-3p, hsa-miR-568, hsa-miR-5010-5p, hsa-miR-302b-5p, hsa-miR-6873-5p, hsa-miR-7162-3p, hsa-miR-4510, hsa-miR-577, hsa-miR-8071, hsa-miR-1287-5p, hsa-miR-519d-3p, hsa-miR-6835-3p, hsa-miR-8056, hsa-miR-3913-5p, hsa-miR-5100, hsa-miR-4665-3p, hsa-miR-302f, hsa-miR-7705, hsa-miR-4680-3p, hsa-miR-4495,
hsa-miR-205-5p, hsa-miR-1293, hsa-miR-6882-3p, hsa-miR-5697, hsa-miR-6792-5p, hsa-miR-541-3p, hsa-miR-519e-3p, hsa-miR-133a-3p, hsa-miR-6090, hsa-miR-26b-3p, hsa-miR-4480, hsa-miR-8082, hsa-miR-4315, hsa-miR-337-3p, hsa-miR-452-5p, hsa-miR-5590-3p, hsa-miR-378d, hsa-miR-6821-5p, hsa-miR-6516-5p, hsa-miR-383-5p, hsa-miR-6764-3p, hsa-miR-3119, hsa-miR-942-3p

microRNA set: MAPK signaling pathway
